Organism: Mus musculus
Source: TFLink, small-scale evidence

Targets (2):
- Bglap2 (bone gamma-carboxyglutamate protein 2): inferred by curator [TRRUST]; PMID 29087512, 17311925
- Pparg (peroxisome proliferator activated receptor gamma): inferred by curator [TRRUST]; PMID 29087512, 16580992

Transcription factor: Hivep2 (human immunodeficiency virus type I enhancer binding protein 2)
